Organism: Rattus norvegicus
Source: miEAA, GO Annotations indirect mature

microRNAs (1):
rno-miR-17-5p

microRNA set: late endosomal microautophagy (GO:0061738)
